microRNA set: STARD13
Species: Homo sapiens
Database: miEAA, NPInter mature

microRNAs (37):
- hsa-miR-4253
- hsa-miR-18b-5p
- hsa-miR-1228-3p
- hsa-miR-148a-3p
- hsa-miR-520d-5p
- hsa-miR-181c-3p
- hsa-miR-526b-3p
- hsa-miR-515-3p
- hsa-miR-543
- hsa-miR-761
- hsa-miR-3127-5p
- hsa-miR-93-3p
- hsa-miR-519d-3p
- hsa-miR-4735-5p
- hsa-miR-205-3p
- hsa-miR-520e-3p
- hsa-miR-373-3p
- hsa-miR-520a-5p
- hsa-miR-302b-3p
- hsa-miR-346
- hsa-miR-9-3p
- hsa-miR-372-3p
- hsa-miR-519e-3p
- hsa-miR-487b-3p
- hsa-miR-302a-3p
- hsa-miR-302e
- hsa-miR-20b-3p
- hsa-miR-520b-3p
- hsa-miR-302d-3p
- hsa-miR-1258
- hsa-miR-520c-3p
- hsa-miR-214-3p
- hsa-miR-106a-3p
- hsa-miR-544a
- hsa-miR-106b-3p
- hsa-miR-4307
- hsa-miR-651-5p
